# Uterine Cervical Neoplasms

Organism: Homo sapiens
Source: Rat Genome Database disease ontology annotations
Further genes annotated only to more specific terms: 6433
Evidence codes: EXP inferred from experiment; IAGP association of genotype and phenotype; IDA direct assay; IEP expression pattern; IMP mutant phenotype; ISO sequence orthology

Tumors or cancer of the UTERINE CERVIX.

Genes annotated directly (85):
- ADAM9 (ADAM metallopeptidase domain 9): IEP PMID:19473694
- APOBEC3B (apolipoprotein B mRNA editing enzyme catalytic subunit 3B): EXP from CTD PMID:23852168
- BIRC5 (baculoviral IAP repeat containing 5): EXP from CTD PMID:26432044; IDA PMID:17364499; IEP PMID:17877643 | disease progression, IEP PMID:17890889
- CA9 (carbonic anhydrase 9): IDA PMID:12687273 | treatment, IDA PMID:17308115
- CADM1 (cell adhesion molecule 1): IEP PMID:15589594 | severity, IEP PMID:17009984
- CASP8 (caspase 8): EXP from CTD PMID:17450141
- CCND1 (cyclin D1): EXP from CTD PMID:26432044 | onset, IAGP PMID:18355450
- CCNE1 (cyclin E1): ISO PMID:17308103 | disease progression, IEP PMID:16538218
- CCNG1 (cyclin G1): IEP PMID:16845792
- CD44 (CD44 molecule (IN blood group)): IEP PMID:16998464 | disease progression, IEP PMID:17464868
- CD46 (CD46 molecule): IEP PMID:9358772
- CDH1 (cadherin 1): IDA PMID:17894941
- CDK2 (cyclin dependent kinase 2): IEP PMID:18299147
- CDK4 (cyclin dependent kinase 4): IDA PMID:11311493 | disease progression, IEP PMID:18301453
- CDKN1A (cyclin dependent kinase inhibitor 1A): IEP PMID:18203777
- CDKN1B (cyclin dependent kinase inhibitor 1B): disease progression, IEP PMID:18301453
- CDKN2A (cyclin dependent kinase inhibitor 2A): IEP PMID:17415114; IMP PMID:17369842 | disease progression, IEP PMID:16415792
- CDKN2B (cyclin dependent kinase inhibitor 2B): IEP PMID:17632454
- CHEK2 (checkpoint kinase 2): IEP PMID:18299147
- CLPTM1L (CLPTM1 like): EXP from CTD PMID:19151717
- CTNNA1 (catenin alpha 1): IEP PMID:11161853
- CTNNB1 (catenin beta 1): EXP from CTD PMID:25061499; IEP PMID:15863126
- CYLD (CYLD lysine 63 deubiquitinase): EXP from CTD PMID:29477382
- DNMT1 (DNA methyltransferase 1): IEP PMID:17196739
- DNMT3B (DNA methyltransferase 3 beta): IEP PMID:22330137 | susceptibility, IAGP PMID:23677709
- EGFR (epidermal growth factor receptor): EXP from CTD PMID:18703609 | disease progression, IEP PMID:17465227
- ERBB2 (erb-b2 receptor tyrosine kinase 2): disease progression, IEP PMID:16157365; IEP PMID:17465227
- ERBB3 (erb-b2 receptor tyrosine kinase 3): disease progression, IEP PMID:17465227
- ERBB4 (erb-b2 receptor tyrosine kinase 4): IEP PMID:17465227
- ERCC1 (ERCC excision repair 1, endonuclease non-catalytic subunit): EXP from CTD PMID:20934765
- FANCF (FA complementation group F): IDA PMID:15126331
- FASLG (Fas ligand): IEP PMID:17433060
- FGFR2 (fibroblast growth factor receptor 2): IEP PMID:17306351
- FGFR3 (fibroblast growth factor receptor 3): EXP from CTD; IAGP from OMIM
- FHIT (fragile histidine triad diadenosine triphosphatase): IAGP PMID:16115913; IAGP PMID:17467893
- FLT1 (fms related receptor tyrosine kinase 1): IEP PMID:17306351
- GREP1 (glycine rich extracellular protein 1): EXP from CTD PMID:34652879
- HDAC1 (histone deacetylase 1): IEP PMID:19147762
- HDAC2 (histone deacetylase 2): IEP PMID:19147762
- HDAC6 (histone deacetylase 6): IEP PMID:19147762
- HES1 (hes family bHLH transcription factor 1): EXP from CTD PMID:25061499
- HLA-DPB1 (major histocompatibility complex, class II, DP beta 1): EXP from CTD PMID:23817570
- HLA-DPB2 (major histocompatibility complex, class II, DP beta 2 (pseudogene)): EXP from CTD PMID:23817570
- HLA-DRB1 (major histocompatibility complex, class II, DR beta 1): IAGP PMID:10755413 | susceptibility, IAGP PMID:12447731; IAGP PMID:19272325
- HOTAIR (HOX transcript antisense RNA): EXP from CTD PMID:29572071
- HRAS (HRas proto-oncogene, GTPase): IAGP from ClinVar PMID:12835555; IAGP from ClinVar PMID:16329078; IEP PMID:14984964
- IGFBP3 (insulin like growth factor binding protein 3): IEP PMID:14675666
- JAK2 (Janus kinase 2): EXP from CTD PMID:27470402
- KDR (kinase insert domain receptor): disease progression, IEP PMID:11218896
- KRAS (KRas proto-oncogene, GTPase): IAGP PMID:14984964
- MGP (matrix Gla protein): IEP PMID:17960611
- MIR501 (microRNA 501): EXP from CTD PMID:29477382
- MIR543 (microRNA 543): EXP from CTD PMID:30710498
- MLH1 (mutL homolog 1): IEP PMID:15807307
- MMP2 (matrix metallopeptidase 2): IEP PMID:16619570
- MSH2 (mutS homolog 2): IEP PMID:15807307; IEP PMID:17596548
- MTHFR (methylenetetrahydrofolate reductase): EXP from CTD PMID:17303386
- MTOR (mechanistic target of rapamycin kinase): EXP from CTD PMID:18058806
- MYC (MYC proto-oncogene, bHLH transcription factor): EXP from CTD PMID:26432044
- NOTCH1 (notch receptor 1): EXP from CTD PMID:25061499
- NOTCH2 (notch receptor 2): EXP from CTD PMID:25061499
- PHB1 (prohibitin 1): disease progression, IEP PMID:16426920
- PIAS3 (protein inhibitor of activated STAT 3): EXP from CTD PMID:25061499
- POU4F1 (POU class 4 homeobox 1): EXP from CTD PMID:21928122
- PTEN (phosphatase and tensin homolog): IAGP PMID:17727244; IEP PMID:17672936
- PTGS2 (prostaglandin-endoperoxide synthase 2): IEP PMID:18565574
- RARB (retinoic acid receptor beta): EXP from CTD PMID:17961338
- RELA (RELA proto-oncogene, NF-kB subunit): IEP PMID:16850495; IEP PMID:17098279
- SKP2 (S-phase kinase associated protein 2): IAGP PMID:18559093 | disease progression, IEP PMID:19094580
- SMAD4 (SMAD family member 4): IAGP from ClinVar PMID:10479724
- ST14 (ST14 transmembrane serine protease matriptase): severity, IEP PMID:16021568
- STAT3 (signal transducer and activator of transcription 3): EXP from CTD PMID:25061499; IEP PMID:17311011
- TERC (telomerase RNA component): disease progression, IAGP PMID:17054308
- TERT (telomerase reverse transcriptase): EXP from CTD PMID:19151717; IEP PMID:17644806
- THRB (thyroid hormone receptor beta): IAGP PMID:9462708
- TIMP3 (TIMP metallopeptidase inhibitor 3): IDA PMID:16736496; IMP PMID:17976707
- TOP2A (DNA topoisomerase II alpha): IEP PMID:19347305
- TP73 (tumor protein p73): IEP PMID:11870517; IEP PMID:17504382 | disease progression, IEP PMID:16818688
- TSPAN1 (tetraspanin 1): IEP PMID:12115476
- VEGFA (vascular endothelial growth factor A): EXP from CTD PMID:26432044; IEP PMID:19723043 | disease progression, IEP PMID:19783962
- WNT2 (Wnt family member 2): EXP from CTD PMID:25061499
- WNT5A (Wnt family member 5A): EXP from CTD PMID:25061499
- XIAP (X-linked inhibitor of apoptosis): severity, IEP PMID:18325467
- YY1 (YY1 transcription factor): EXP from CTD PMID:21792014
- ZNF667-AS1 (ZNF667 antisense RNA 1): EXP from CTD PMID:29707199

Shown not to apply (1):
- FHIT : no association, IDA PMID:9462708

Identifier: DOID:9003373
Synonyms: cervical neoplasm; cervical neoplasms; cervix neoplasm; cervix neoplasms; neoplasm of uterine cervix; tumor of the cervix uteri
Parent terms: is a cervix disease; is a Uterine Neoplasms
Child terms with annotated genes: Human papillomavirus infectious disease (66); cervical cancer (6439); cervix uteri carcinoma in situ (48)
